# MP_ABNORMAL_ZONA_PELLUCIDA_MORPHOLOGY

Organism: Mus musculus
Source: MSigDB 2026.2.Mm, Mammalian Phenotype Ontology

any structural anomaly of the thick solid transparent outer membrane that surrounds the developing ovum and embryo prior to implantation

Members (11):
- Tbpl2 (TATA box binding protein like 2)
- Fetub (fetuin beta)
- C1galt1 (core 1 synthase, glycoprotein-N-acetylgalactosamine 3-beta-galactosyltransferase, 1)
- Zp2 (zona pellucida glycoprotein 2)
- Fads2 (fatty acid desaturase 2)
- Ybx2 (Y box protein 2)
- Bmp15 (bone morphogenetic protein 15)
- Zp3 (zona pellucida glycoprotein 3)
- Zp1 (zona pellucida glycoprotein 1)
- Ubb (ubiquitin B)
- Ambp (alpha 1 microglobulin/bikunin precursor)

Exact source: MP:0003696
